Organism: Homo sapiens
Source: Alliance of Genome Resources disease annotations
Evidence codes: IAGP association of genotype and phenotype

Associated genes (1):
- DDX59 (DEAD-box helicase 59): implicated, IAGP

Disease: orofaciodigital syndrome V
An orofaciodigital syndrome that is characterized by postaxial polydactyly and median cleft of the upper lip and has material basis in homozygous mutation in the DDX59 gene on chromosome 1q32.
Identifier: DOID:0060375
Synonyms: DDX59-RELATED CONDITION; OFD5; OFDS V; oral-facial-digital syndrome 5; oral-facial-digital syndrome, type V; orofaciodigital syndrome 5
Parent terms: is a autosomal recessive disease; is a orofaciodigital syndrome
